PMC3102637-1471-2105-12-99-S2.XLSX-11 Sigpathways In AA P 0 001-Unnamed 26 TEAD1
Homo sapiens, Enrichr library Rummagene transcription factors

Study: PMC3102637
Set type: gene sets mined from supplementary tables of open-access papers
Resource: https://rummagene.com/

Genes (11):
ADRA1B, ADRB3, CHRNB4, COMP, EFNA5, GRM5, HRH2, ITGA2B, ITPR1, ST3GAL1, TPCN2
